Organism: Mus musculus
Source: MSigDB 2026.2.Mm, Reactome pathways

Members (77):
- Tubb4b (tubulin, beta 4B class IVB)
- Kif4 (kinesin family member 4)
- Actr1b (ARP1 actin-related protein 1B, centractin beta)
- Dctn1 (dynactin 1)
- Dctn6 (dynactin 6)
- Osbpl1a (oxysterol binding protein-like 1A)
- Dync1li2 (dynein, cytoplasmic 1 light intermediate chain 2)
- Ctsc (cathepsin C)
- Ctss (cathepsin S)
- Ctsk (cathepsin K)
- Klc3 (kinesin light chain 3)
- Tuba1b (tubulin, alpha 1B)
- Ctsf (cathepsin F)
- H2-Eb2 (histocompatibility 2, class II antigen E beta2)
- Ifi30 (interferon gamma inducible protein 30)
- Kifap3 (kinesin-associated protein 3)
- Tubb3 (tubulin, beta 3 class III)
- Klc1 (kinesin light chain 1)
- Dctn4 (dynactin 4)
- Kif5b (kinesin family member 5B)
- Kif26a (kinesin family member 26A)
- Kif3a (kinesin family member 3A)
- Tubb6 (tubulin, beta 6 class V)
- Ctsl (cathepsin L)
- Rab7 (RAB7, member RAS oncogene family)
- Klc4 (kinesin light chain 4)
- H2-DMa (histocompatibility 2, class II, locus DMa)
- Dctn2 (dynactin 2)
- Kif3c (kinesin family member 3C)
- Kif5a (kinesin family member 5A)
- Rilp (Rab interacting lysosomal protein)
- Tubb4a (tubulin, beta 4A class IVA)
- Kif3b (kinesin family member 3B)
- Kif2b (kinesin family member 2B)
- Tuba3a (tubulin, alpha 3A)
- Kif22 (kinesin family member 22)
- Tuba8 (tubulin, alpha 8)
- Dynll1 (dynein light chain LC8-type 1)
- Ctsd (cathepsin D)
- Kif23 (kinesin family member 23)
- Ctse (cathepsin E)
- Tuba1c (tubulin, alpha 1C)
- H2-DMb1 (histocompatibility 2, class II, locus Mb1)
- Racgap1 (Rac GTPase-activating protein 1)
- Cenpe (centromere protein E)
- Ctso (cathepsin O)
- Kif15 (kinesin family member 15)
- Dync1h1 (dynein cytoplasmic 1 heavy chain 1)
- Dync1i2 (dynein cytoplasmic 1 intermediate chain 2)
- Dync1li1 (dynein cytoplasmic 1 light intermediate chain 1)
- Klc2 (kinesin light chain 2)
- Tubb2b (tubulin, beta 2B class IIB)
- Kif18a (kinesin family member 18A)
- H2-Ob (histocompatibility 2, O region beta locus)
- Dctn3 (dynactin 3)
- Tubb1 (tubulin, beta 1 class VI)
- Ctsb (cathepsin B)
- Tubal3 (tubulin, alpha-like 3)
- Ctsa (cathepsin A)
- Actr10 (ARP10 actin-related protein 10)
- Actr1a (ARP1 actin-related protein 1A, centractin alpha)
- H2-Oa (histocompatibility 2, O region alpha locus)
- Kif20a (kinesin family member 20A)
- Tuba4a (tubulin, alpha 4A)
- Tubb2a (tubulin, beta 2A class IIA)
- Dynll2 (dynein light chain LC8-type 2)
- Tuba1a (tubulin, alpha 1A)
- Sptbn2 (spectrin beta, non-erythrocytic 2)
- Kif11 (kinesin family member 11)
- Kif2a (kinesin family member 2A)
- H2-Ea (histocompatibility 2, class II antigen E alpha)
- Dctn5 (dynactin 5)
- H2-Eb1 (histocompatibility 2, class II antigen E beta)
- Kif2c (kinesin family member 2C)
- Dync1i1 (dynein cytoplasmic 1 intermediate chain 1)
- Tuba3b (tubulin, alpha 3B)
- Ctsh (cathepsin H)

Gene list: REACTOME_PROCESSING_OF_ANTIGEN_IN_GERMINAL_CENTER_B_CELLS
Processing of antigen in germinal center B cells
Exact source: R-MMU-9979719
